Organism: Homo sapiens
Source: Harmonizome
Protein domains predicted for gene products based on sequence similarity to known domain signatures

## Arfaptin homology (AH) domain
Genes: ARFIP1, ARFIP2, ICA1, ICA1L, PICK1

## Glucose-6-phosphate dehydrogenase, NAD-binding
Genes: G6PD, H6PD

## TRAPP I complex, subunit 5
Genes: TRAPPC5

## Tumor necrosis factor ligand superfamily member 15
Genes: TNFSF15

## Ribosomal protein L16
Genes: MRPL16

## Ribosomal S11, conserved site
Genes: MRPS11, RPS14

## Abl-interactor, homeo-domain homologous domain
Genes: ABI1, ABI2, ABI3

## Methylmalonyl-CoA mutase, alpha chain, catalytic
Genes: MMUT

## Prostaglandin G/H synthase 2
Genes: PTGS2

## Ribosomal protein S27, mitochondrial
Genes: MRPS27, PTCD2

## Density-regulated protein DRP1
Genes: DENR

## Protein-arginine deiminase (PAD), central domain
Genes: PADI1, PADI2, PADI3, PADI4, PADI6

## FAM173 family
Genes: ANTKMT, ATPSCKMT

## Farnesyl-diphosphate farnesyltransferase
Genes: FDFT1

## Voltage gated sodium channel, alpha-3 subunit
Genes: SCN3A

## Wilm's tumour protein
Genes: FMNL2, WT1

## Coatomer beta subunit, appendage platform domain
Genes: COPB1

## Transmembrane protein 177
Genes: TMEM177

## Dermatopontin family
Genes: DPT

## Zinc finger, piccolo-type
Genes: BSN, PCLO

## TSG101 and ALIX binding domain of CEP55
Genes: CEP55, TNIP2

## Meiosis arrest female protein 1
Genes: MARF1

## CWF11 family
Genes: AQR

## Proteinase inhibitor I35, tissue inhibitor of metalloproteinase
Genes: TIMP1, TIMP2, TIMP3, TIMP4

## Tryptophan-tRNA ligase
Genes: WARS1, WARS2

## Frataxin conserved site
Genes: FXN

## Class II aldolase/adducin N-terminal
Genes: ADD1, ADD2, ADD3, APIP

## Jacalin-like lectin domain
Genes: ZG16, ZG16B

## Genetic suppressor element-like
Genes: GSE1

## Bin3-type S-adenosyl-L-methionine binding domain
Genes: BCDIN3D, MEPCE


Collection: InterPro Predicted Protein Domain Annotations
